# handplate ectoderm

Organism: Mus musculus
Source: Alliance of Genome Resources curated wild-type expression
Aspect: anatomical structure

Genes expressed here (18):
- Hoxc12 (homeobox C12): (TS19, RNA in situ) PMID:7848872
- Cdh1 (cadherin 1): (TS19, immunohistochemistry) PMID:10433923
- Pdgfa (platelet derived growth factor, alpha): (TS19, RNA in situ) PMID:1451656
- Wnt6 (WNT family member 6): (TS19, RNA in situ) PMID:18364260
- En1 (engrailed 1): (TS19, immunohistochemistry) PMID:1680044
- Wnt5b (WNT family member 5B): (TS19, RNA in situ) PMID:18364260
- Fgfr2 (fibroblast growth factor receptor 2): (TS19, RNA in situ) PMID:1667382
- Hoxc9 (homeobox C9): (TS19, RNA in situ) PMID:7848872
- Nav2 (neuron navigator 2): (TS19, RNA in situ) PMID:15158073
- Sost (sclerostin): (TS19, knock-in reporter) PMID:23994639
- Hoxc11 (homeobox C11): (TS19, RNA in situ) PMID:7848872
- Hoxc10 (homeobox C10): (TS19, RNA in situ) PMID:7848872
- En2 (engrailed 2): (TS19, immunohistochemistry) PMID:1680044
- Arhgap31 (Rho GTPase activating protein 31): (TS19, RNA in situ) PMID:21565291
- Hoxc13 (homeobox C13): (TS19, RNA in situ) PMID:7848872
- Col1a2 (collagen, type I, alpha 2): (TS19, RNA in situ) PMID:16169709
- Spry4 (sprouty RTK signaling antagonist 4): (TS19, RNA in situ) PMID:10330503
- Cdh3 (cadherin 3): (TS19, RNA in situ) PMID:15805154

Further genes annotated to more specific terms (49):
- Adamts3 (ADAM metallopeptidase with thrombospondin type 1 motif 3)
- Bambi (BMP and activin membrane-bound inhibitor)
- Bmp2 (bone morphogenetic protein 2)
- Bmp4 (bone morphogenetic protein 4)
- Cited4 (Cbp/p300-interacting transactivator, with Glu/Asp-rich carboxy-terminal domain, 4)
- Dkk1 (dickkopf WNT signaling pathway inhibitor 1)
- Dlx2 (distal-less homeobox 2)
- Dlx5 (distal-less homeobox 5)
- Dock6 (dedicator of cytokinesis 6)
- Emx1 (empty spiracles homeobox 1)
- Enpp1 (ectonucleotide pyrophosphatase/phosphodiesterase 1)
- Etl4 (enhancer trap locus 4)
- Fgf4 (fibroblast growth factor 4)
- Fgf8 (fibroblast growth factor 8)
- Foxn2 (forkhead box N2)
- Fras1 (Fraser extracellular matrix complex subunit 1)
- Fzd7 (frizzled class receptor 7)
- Gja1 (gap junction protein, alpha 1)
- Igfbp2 (insulin-like growth factor binding protein 2)
- Igfbp5 (insulin-like growth factor binding protein 5)
- Jag2 (jagged 2)
- Jtb (jumping translocation breakpoint)
- Kcnh2 (potassium voltage-gated channel, subfamily H (eag-related), member 2)
- Kirrel1 (kirre like nephrin family adhesion molecule 1)
- Kirrel3 (kirre like nephrin family adhesion molecule 3)
- Msx1 (msh homeobox 1)
- Msx2 (msh homeobox 2)
- Notch1 (notch 1)
- Pam (peptidylglycine alpha-amidating monooxygenase)
- Pdgfra (platelet derived growth factor receptor, alpha polypeptide)
- Plpp3 (phospholipid phosphatase 3)
- Plxdc2 (plexin domain containing 2)
- Prdm1 (PR domain containing 1, with ZNF domain)
- Rspo2 (R-spondin 2)
- Sall1 (spalt like transcription factor 1)
- Shh (sonic hedgehog signaling molecule)
- Smad1 (SMAD family member 1)
- Smad5 (SMAD family member 5)
- Smad9 (SMAD family member 9)
- Snap91 (synaptosomal-associated protein 91)
- Sp6 (trans-acting transcription factor 6)
- Tbx3 (T-box 3)
- Unc5b (unc-5 netrin receptor B)
- Wnt10a (WNT family member 10A)
- Wnt10b (WNT family member 10B)
- Wnt11 (WNT family member 11)
- Wnt5a (WNT family member 5A)
- Wnt7a (WNT family member 7A)
- Zfp503 (zinc finger protein 503)

Identifier: EMAPA:17246
Parent terms: part of forelimb bud ectoderm; part of handplate
Child terms with annotated genes: handplate apical ectodermal ridge (55)
